Disease: Alcohol Related Birth Defect
Species: Homo sapiens
Database: DisGeNET, curated associations
UMLS: C3146244
Class: Disease or Syndrome

Associated genes (6):
- ANK3 (ankyrin 3): score 0.30; CTD; 1 papers
- CAT (catalase): score 0.30; CTD; 1 papers
- NOS1 (nitric oxide synthase 1): score 0.30; CTD; 1 papers
- NTRK2 (neurotrophic receptor tyrosine kinase 2): score 0.30; PSYGENET; 1 papers
- RPS6KA1 (ribosomal protein S6 kinase A1): score 0.30; CTD; 1 papers
- BPIFA1 (BPI fold containing family A member 1): score 0.30; CTD; 1 papers
